# MicroRNA MIR3648 family (MIR3648)

Organism: Homo sapiens
Source: HGNC gene groups

References: PMID:28661420.

Members (2):
- MIR3648-2 (microRNA 3648-2)
- MIR3648-1 (microRNA 3648-1)

Identifier: HGNC group 1871
Parent terms: subgroup of MicroRNAs (MIR)
